GO term: G protein-coupled receptor complex
Species: Dictyostelium discoideum
Database: Gene Ontology annotations
Description: A protein complex that contains G protein-coupled receptors.
Identifier: GO:0097648
Synonyms: G-protein coupled receptor complex
Parent terms: is a plasma membrane signaling receptor complex
Child terms with annotated genes: G protein-coupled receptor dimeric complex (3)
Aspect: cellular component
Evidence codes: IDA direct assay

Genes annotated directly (1):
- grlD (G-protein-coupled receptor family 3 protein 4): part of, IDA PMID:36017702

Further genes annotated to more specific terms (3):
grlE, grlP, grlQ
